Gene set: centralspindlin
Species: Homo sapiens
Database: Harmonizome dataset GeneRIF Biological Term Annotations
Set type: biological term
Association: gene-biological term associations from literature-supported statements describing functions of genes
Measurement: association by literature curation

Genes (9):
- RHOA (ras homolog family member A)
- AURKB (aurora kinase B)
- CEP55 (centrosomal protein 55)
- ARF6 (ARF GTPase 6)
- YWHAQ (tyrosine 3-monooxygenase/tryptophan 5-monooxygenase activation protein theta)
- RAC1 (Rac family small GTPase 1)
- KIF23 (kinesin family member 23)
- RACGAP1 (Rac GTPase activating protein 1)
- ECT2 (epithelial cell transforming 2)
